Organism: Drosophila melanogaster
Source: Alliance of Genome Resources curated wild-type expression

Genes expressed here (1):
- wg (wingless): (adult stage, immunohistochemistry) PMID:22873590

Further genes annotated to more specific terms (23):
E(spl)mbeta-HLH, Pvr, H, dsx, Sxl, Egfr, da, pros, Lkr, Stat92E, Delta, rl, zfh2, Su(H), klu, esg, Pvf2, upd1, mira, Burs, Sox21a, msl-2, mex1

Structure: adult posterior midgut epithelium
A columnar - cuboidal epithelial monolayer with a brush border consisting predominantly of large polyploid enterocytes tied together by smooth septate junctions. Scattered through this epithelium are clusters of diploid intestinal stem cells and occasional enteroendocrine cells.
Identifier: FBbt:00007036
Parent terms: is a cuboidal/columnar epithelium; part of adult midgut epithelium
Child terms with annotated genes: enterocyte of posterior adult midgut epithelium (5); enteroblast of posterior adult midgut epithelium (13); enteroendocrine cell of posterior adult midgut epithelium (5); intestinal stem cell of posterior adult midgut epithelium (13)
